response to indole-3-methanol
Rattus norvegicus, Gene Ontology annotations

Any process that results in a change in state or activity of a cell or an organism (in terms of movement, secretion, enzyme production, gene expression, etc.) as a result of an indole-3-methanol stimulus.

Identifier: GO:0071680
Synonyms: response to indole-3-carbinol
Parent terms: is a response to alcohol; is a response to nitrogen compound
Child terms with annotated genes: cellular response to indole-3-methanol (5)
Aspect: biological process
Evidence codes: IDA direct assay; IEP expression pattern

Genes annotated directly (3):
- Casp9 (caspase 9): involved in, IDA PMID:17297389
- Cyp1b1 (cytochrome P450, family 1, subfamily b, polypeptide 1): involved in, IEP PMID:11719698
- Mmp1 (matrix metallopeptidase 1): involved in, IEP PMID:20880187

Further genes annotated to more specific terms (5):
Jup, Ctnnb1, Ctnna1, Brca1, Cdh1
